# irf

Organism: Homo sapiens
Source: Harmonizome dataset GeneRIF Biological Term Annotations
Set type: biological term
Association: gene-biological term associations from literature-supported statements describing functions of genes
Measurement: association by literature curation

Genes (17):
- IRF8 (interferon regulatory factor 8)
- IRF2 (interferon regulatory factor 2)
- IRF5 (interferon regulatory factor 5)
- IRF4 (interferon regulatory factor 4)
- CCL11 (C-C motif chemokine ligand 11)
- IFNB1 (interferon beta 1)
- IKBKE (inhibitor of nuclear factor kappa B kinase subunit epsilon)
- FOXO3 (forkhead box O3)
- FLT1 (fms related receptor tyrosine kinase 1)
- DDX3X (DEAD-box helicase 3 X-linked)
- SPI1 (Spi-1 proto-oncogene)
- MAVS (mitochondrial antiviral signaling protein)
- TLR3 (toll like receptor 3)
- TBK1 (TANK binding kinase 1)
- EIF2AK2 (eukaryotic translation initiation factor 2 alpha kinase 2)
- CCL19 (C-C motif chemokine ligand 19)
- APOBEC3G (apolipoprotein B mRNA editing enzyme catalytic subunit 3G)
